# Monoclonal Gammapathies

Organism: Homo sapiens
Source: Enrichr library DisGeNET
Set type: genes associated with a disease
Resource: https://www.disgenet.org

Genes (43):
- ACP5 (acid phosphatase 5, tartrate resistant)
- CD38 (CD38 molecule)
- CDR3 (Cerebellar degeneration-related autoantigen-3)
- CFH (complement factor H)
- CSF3R (colony stimulating factor 3 receptor)
- CXCR4 (C-X-C motif chemokine receptor 4)
- DNAH11 (dynein axonemal heavy chain 11)
- ELL2 (elongation factor for RNA polymerase II 2)
- EPHA3 (EPH receptor A3)
- FCGR3A (Fc gamma receptor IIIa)
- GNE (glucosamine (UDP-N-acetyl)-2-epimerase/N-acetylmannosamine kinase)
- GPT (glutamic--pyruvic transaminase)
- GSTK1 (glutathione S-transferase kappa 1)
- HAS1 (hyaluronan synthase 1)
- HIF1A (hypoxia inducible factor 1 subunit alpha)
- HRAS (HRas proto-oncogene, GTPase)
- IFNA2 (interferon alpha 2)
- IGF1 (insulin like growth factor 1)
- IL1A (interleukin 1 alpha)
- IL1B (interleukin 1 beta)
- IL6ST (interleukin 6 cytokine family signal transducer)
- ITGAX (integrin subunit alpha X)
- KIT (KIT proto-oncogene, receptor tyrosine kinase)
- LRPPRC (leucine rich pentatricopeptide repeat containing)
- MLH1 (mutL homolog 1)
- MYC (MYC proto-oncogene, bHLH transcription factor)
- MYD88 (MYD88 innate immune signal transduction adaptor)
- MYOM2 (myomesin 2)
- NCAM1 (neural cell adhesion molecule 1)
- NCR1 (natural cytotoxicity triggering receptor 1)
- NCR2 (natural cytotoxicity triggering receptor 2)
- NCR3 (natural cytotoxicity triggering receptor 3)
- RB1 (RB transcriptional corepressor 1)
- RCBTB2 (RCC1 and BTB domain containing protein 2)
- SDC1 (syndecan 1)
- SLCO6A1 (solute carrier organic anion transporter family member 6A1)
- STOML2 (stomatin like 2)
- TNFRSF13B (TNF receptor superfamily member 13B)
- TOM1 (target of myb1 membrane trafficking protein)
- TP53 (tumor protein p53)
- TRBV20OR9-2 (T cell receptor beta variable 20/OR9-2 (non-functional))
- TTR (transthyretin)
- ULK4 (unc-51 like kinase 4)
